# regulation of cytosolic calcium ion concentration (GO:0051480)

Organism: Danio rerio
Source: FishEnrichr library GO Biological Process 2018
Set type: genes annotated to a Gene Ontology biological process

Genes (51):
- ackr4a (atypical chemokine receptor 4a)
- ackr4b (atypical chemokine receptor 4b)
- adcyap1a (adenylate cyclase activating polypeptide 1a)
- adcyap1b (adenylate cyclase activating polypeptide 1b)
- adra1aa (adrenoceptor alpha 1Aa)
- adra1ab (adrenoceptor alpha 1Ab)
- adra1ba (adrenoceptor alpha 1Ba)
- adra1bb (adrenoceptor alpha 1Bb)
- atp1a2a (ATPase Na+/K+ transporting subunit alpha 2a)
- atp2b1a (ATPase plasma membrane Ca2+ transporting 1a)
- atp2b1b (ATPase plasma membrane Ca2+ transporting 1b)
- atp2b2 (ATPase plasma membrane Ca2+ transporting 2)
- atp2b4 (ATPase plasma membrane Ca2+ transporting 4)
- c3ar1 (C3a anaphylatoxin chemotactic receptor)
- c5ar1 (complement C5a receptor 1)
- cabz01093075
- calb2a (calbindin 2a)
- calb2b (calbindin 2b)
- ccr12a (chemokine (C-C motif) receptor 12a)
- ccr12b
- ccr6a (C-C motif chemokine receptor 6a)
- ccr6b (C-C motif chemokine receptor 6b)
- ccr7 (C-C motif chemokine receptor 7)
- ccr8
- cmklr1 (chemokine-like receptor 1)
- cxcr2 (C-X-C motif chemokine receptor 2)
- cxcr3
- cxcr5 (chemokine (C-X-C motif) receptor 5)
- drd4-rs (dopamine receptor D4 related sequence)
- ghrh (growth hormone releasing hormone)
- gng3 (G protein subunit gamma 3)
- LOC101887081 (atypical chemokine receptor 2)
- ora5 (olfactory receptor class A related 5)
- ptger1a (prostaglandin E receptor 1a (subtype EP1))
- ptger3 (prostaglandin E receptor 3 (subtype EP3))
- ptger4a (prostaglandin E receptor 4 (subtype EP4) a)
- ptger4b (prostaglandin E receptor 4 (subtype EP4) b)
- ptger4c (prostaglandin E receptor 4 (subtype EP4) c)
- ptgir (prostaglandin I2 receptor)
- rxfp3 (relaxin family peptide receptor 3)
- si:ch211-137j23
- si:ch211-197g18
- si:ch73-160i9
- si:dkey-117a8
- slc8a4a (solute carrier family 8 member 4a)
- tbxa2r (thromboxane A2 receptor)
- trpc2b (transient receptor potential cation channel subfamily C member 2b)
- trpc3 (transient receptor potential cation channel, subfamily C, member 3)
- trpc4a (transient receptor potential cation channel, subfamily C, member 4a)
- trpc4b (transient receptor potential cation channel, subfamily C, member 4b)
- trpc7a (transient receptor potential cation channel, subfamily C, member 7a)
